Starch and sucrose metabolism
Caenorhabditis elegans, WormEnrichr library KEGG 2019

Set type: genes taking part in a curated pathway

Genes (17):
tre-1 klo-1 gsy-1 rml-1 tre-2 T04A8.7 agl-1 gyg-1 pygl-1 pgm-1 pgm-2 gyg-2 hxk-1 aagr-1 tre-5 gpi-1 tre-3
